Organism: Homo sapiens
Source: Harmonizome dataset ESCAPE Omics Signatures of Genes and Proteins for Stem Cells
Set type: PubMedID
Association: gene-PubMedID associations by PubMedID of publication reporting gene signature
Measurement: association by data aggregation

Genes (1690):
ATP5F1C, PLA2R1, GPATCH2, RAD1, ARFRP1, ZNF616, NFKBIL1, UQCRQ, XPNPEP3, DELE1, RSL1D1, LDHA, ZNF692, AAAS, TSC22D1, H3C8, LAMB2, ATG9B, COX6A1, TCOF1, ACO2, MAN1B1, MRPL58, HS2ST1, MRFAP1,
NDUFS6, AARS1, TRMT2A, SNX2, ARL2, PLIN3, SULF1, RTRAF, ITGB6, NOC3L, TIMM50, CDCA7L, CCNG1, TMCO1, ZNF189, NDUFA6, NOP16, CLNS1A, RPP14, SPATA17, PPP4R3B, TSR1, MAP3K1, BBS5, BUB1B,
NABP2, RPLP1, IPO11, PPP1R14A, NMRAL1, TXNDC17, HSPA2, DRG2, ZBTB32, PSMG2, RPL18, SNCG, NDUFAF7, ZBTB46, RPS25, CDKN2AIP, BUD13, COPA, KIF20A, NDUFA1, KCTD9, FASTKD4, SPIB, USP21, ADPRH,
RALBP1, DEF8, SACK1E, PPP2R5C, POU2F1, CFL1, BRD8, ACAT2, RDH11, HTATSF1, MIS12, TUBGCP3, PRKAB1, ALDOA, SCRN3, CCDC47, GORASP1, SCAMP4, MRPL18, PBK, SLC38A2, PPP2R5B, RNF207, DBF4, ARL15,
RECQL, IARS1, SGSM2, WDR46, SLC25A10, ARL6IP6, MEAF6, IRS1, RPS24, CHCHD1, GEMIN6, PARP2, ABHD11, MLX, SESN2, ASB15, TNPO3, ATP8A1, YJU2, TEX36, STEAP3, ZFYVE26, C5orf52, VPS16, MDH1B,
INA, NUDT5, DHX33, LRRTM1, TIMM29, SIX2, RPL32, SS18, BPNT1, MARVELD1, IDUA, RIOK2, RPS8, MRPS18B, KIF11, TPRN, RFC4, ZNHIT2, PHC1, ANP32E, AGAP3, TBC1D7, DCAF8, EEF2, ARHGAP11A,
BRSK1, EDC4, UTP4, TMEM186, ZFP62, TOPORS, PRMT7, TNFAIP3, POLD1, NIFK, CNR1, SLCO5A1, NKIRAS1, NPHP1, DLD, NDUFS1, BCL2L13, UFC1, PHAF1, SNX10, SLC12A6, ATAD3A, ILF3, TACC3, WARS2,
RPF1, CHAC1, TFAP2E, HMMR, MRPL50, NME2, NOP56, BCLAF1, KCTD19, RPS27A, UNG, DDX21, TSLIG2, PCDHGB5, IFRD1, NDOR1, ETFDH, PLOD3, KBTBD3, CRYZ, NCLN, IPMK, ALKBH7, NTPCR, RPUSD1,
HOXD10, RFC1, SERBP1, MRPL13, PTCH2, NOP53, MMP14, TRNT1, POLE3, SF3B3, SLC33A2, GOLT1B, TTC21A, NFYC, NIF3L1, PSMB3, HSPE1, EARS2, RPS10, SPMIP6, TOMM70, TALDO1, DNASE1L1, PSMD7, PRMT1,
IGFBP2, OTX2, SMG9, SLX4IP, COMMD2, RWDD2A, UBQLN4, SOSTDC1, CCNC, PLTP, PGM3, SLC35F2, SAMD10, PRPF8, LUC7L, TMEM229B, SNTB2, MIS18BP1, PAX4, ABR, SURF6, SNCAIP, BANF1, TARDBP, MTHFSD,
UTP23, NDUFA5, GNPAT, TEKT1, DYNLT4, TYW3, EIF2S2, VMA22, CDC123, DYNLT2, F11R, TAF15, CCDC116, H2AC4, PLA2G6, TDP1, MBOAT7, ABRAXAS1, NARS2, DARS1, SELENOH, WDR75, FEN1, NSUN3, RAB28,
MRPL38, TASP1, LRP8, GPR137B, CSDE1, LSG1, TMA16, RPL13A, NUDT13, SMC4, VPS29, RITA1, QDPR, SRC, HSD17B1, CHTF8, SLC46A2, ATP6AP2, STC2, PLD4, TNFAIP1, DDB1, SF3A2, ASB13, NCOA4,
MAGEA4, NME7, STX5, H3C4, PWP1, RNPS1, HSPA5, FKBP4, PDE12, EEF1A1, C1orf35, RTTN, SNX5, AMPD2, TAMALIN, LGTN, INVS, SGF29, NOL6, TMEM33, BLOC1S6, WDR6, ZNF688, CCT4, ELOVL5,
MORF4L1, ZNF354C, TRIM8, CDK20, NFE2L1, ZNF341, PDIA5, GRK5, NDUFA7, H1-1, CDK7, SNAP47, ZBTB44, SPINT2, SPRYD4, BLM, RPS19, CYGB, OGDH, UFSP1, UPK2, UBAP2, SMPD2, NSFL1C, NDUFB11,
CBR4, PIDD1, COASY, VAT1, ADISSP, NECAP2, MRPS30, TSSK6, LAMTOR2, METTL1, ERP44, MYDGF, EIF1AX, KLF16, STX12, DHODH, MMAA, SPRY2, NAA38, TUBB, CANX, NOL12, SEC61A1, TUBGCP4, TMEM184C,
DNAJC8, ATG16L1, KCNJ14, ATP5MC1, ENDOG, ZNF3, UBE2L3, TKTL2, KDM8, H2BC1, HOXD9, SEC11A, RGS14, IL23A, SRSF1, NEK2, TNN, KMT5B, SBDS, TXNL4A, DUSP12, BTBD9, TARBP2, SGO2, AP1S2,
EIF5A, GBA1, RLBP1, H2BC8, TP53RK, S100PBP, UQCR11, ORC3, P4HB, MIMS2, SDCBP2, RASGEF1B, DIAPH3, GFM1, COX20, AJM1, RPS23, C9orf43, SUMF1, NSUN2, AMH, DHX9, COMMD8, TIMM21, TTC21B,
CNIH4, SPOUT1, UBA52, PPM1A, SLIRP, C14orf119, UBN1, ZGPAT, UBE2I, HEMK2, EMILIN1, USP16, MTG1, GATB, TYW5, GUF1, RHBDD3, RARS2, SLC7A1, ZNF416, ELP2, SFSWAP, RPL27A, POLR2M, LACTB2,
C1orf74, MRPL49, NUDCD3, RPS6KA2, APEX1, INTS5, CCDC125, QTRT2, MTHFD1, GTPBP3, DUS1L, GUK1, PPID, VPS53, SLC35A4, P2RX6, ZBED5, MRPL10, GNAT2, GTF3C5, SLC26A11, SIRT6, SLC5A5, TAF12, CENPL,
METTL13, MCM4, YAE1, RPS3A, RRAGC, RBFA, PSMB4, QTGAL, CLPP, PSRC1, RCCD1, CANT1, ZNHIT1, SHCBP1L, DBR1, IFT20, HAUS6, MMACHC, EEF1E1, RPS28, MCM7, GTPBP10, POLA1, ATM, PIGW,
GPC3, SGO1, DMAP1, ARHGAP1, SCYL1, HSPA9, ZKSCAN1, TMEM63A, TRABD, KIN, SGSH, RPL6, RPS26, TP53, CERS6, TCEANC, HGH1, PRPF6, EIF4A2, SASS6, TMEM126A, EVA1B, TRMT44, PPOX, LSM1,
KDM5B, CCND1, ADSS2, SPC24, AHSA1, STIL, NIP7, PEX1, MAP3K21, RANGAP1, TCAIM, CD80, URM1, RPL14, SUPT4H1, ZDHHC5, MCOLN2, LIAS, RRM2, PROS1, HBS1L, FBXO36, DNLZ, VAMP4, RACGAP1,
ISY1-RAB43, MRPS9, CAPZA1, RMI1, WASL, ECRG4, HSPA14, PFDN6, LEAP2, ZNF180, CCNF, C5orf15, PNPLA2, PROSER2, NUTM1, BLZF1, B3GNT7, CEBPZ, COX6B1, TMPRSS2, CPE, FASTKD5, SLC9A8, INCENP, C20orf96,
NUCLEOLIN, STT3A, IGSF8, PICK1, CTC1, MAGEB3, TMUB1, ZMYND12, ASXL1, NR2C2AP, CCNT1, KCNK5, TTLL6, PDCD5, ATP5F1E, TMEM138, NTAQ1, POLI, DPAGT1, SSMEM1, RREB1, NME6, HSP90B1, EWSR1, RPL23,
SLC6A9, IMP4, TMEM201, NAA25, NUBP1, CDC25A, MCRIP2, CDC7, C12orf43, ERCC6L2, CCNI, IFNAR2, RAD9B, CFAP96, RABEPK, TSACC, EIF6, NGRN, RPL13, CARF, ZNF444, RHOV, NUDCD2, ENO3, GRWD1,
BCDIN3D, VCPKMT, INTS7, MRPL15, TMEM185B, NOCT, RBCK1, MRPS11, PCDHGC5, DPYSL2, RACK1, TMEM97, SMARCA5, HNRNPA1, ACYP2, HEMK1, PCGF2, RPS11, TMX2, AKAP8, HSP90AA1, SART1, MCPH1, NOL11, C2CD2L,
ZWILCH, NVL, OPA1, INO80C, PASK, LSM14A, COG8, PSAT1, EPRS1, PPIA, RPL37A, POLRMT, SDHD, G3BP1, KIAA0753, CHTF18, MED20, CAMK2N1, ANKRD10, GTF3C4, BNIP1, IMPACT, NAT10, TRMO, MPHOSPH8,
WDR38, RFX3, THOC6, PLK4, TMT1A, ARL13B, RPL37, NUP35, HDLBP, PRPF19, PFN1, EEF1B2, DBNDD2, LOC101929327, IFT81, PPP1R15B, RANBP2, ASB6, UBE2C, ATG9A, MRPS12, NEK6, BRIX1, FASTKD2, RPL15,
TPT1, GCM2, HSPD1, PPCS, SLC20A1, ABCB8, MAPDA, THAP12, RBKS, ZBTB40, SNRNP35, DDX39A, DDX42, LUC7L3, NCEH1, ZMYM6, SALL4, GDF3, GPT, ANKRD40, CISD1, TMEM203, COG4, CAMK1D, TCF3,
RPLP0, PTRH2, MGA, AP4M1, SAP30BP, MED22, ERH, TMEM109, ARFGAP2, COMTD1, SFXN2, CDT1, RPL12, RNMT, TOM1, TIMM22, CYB5D1, TOE1, PUS1, YDJC, ENOPH1, MARS1, PKD1L3, SIVA1, RTN4IP1,
FNBP4, TRDMT1, SARS2, WDR86, RTN4RL1, ELK4, RBM48, H4C1, HNRNPR, SLC33A1, KRABD3, MAT2B, TSPAN31, DLST, RPL22, TAFAZZIN, GNL3L, CENPO, RPRD1B, DCAF13, RSBN1, KPNA2, MED31, NOTUM, CIDEA,
TPD52L2, ADPGK, RNF41, STK40, LENG9, RCAN1, ATP6V1F, RECQL5, STK16, MYO1G, TKFC, STK38, JMJD6, MOSPD3, ZMPSTE24, APOM, DDX31, CYB561A3, SERPINH1, HSPBAP1, RMND5A, KIF4A, EIF3E, MAFB, SNRPA,
BFAR, CYBC1, ALAD, EXOSC10, UBE3D, ETF1, B4GALT3, SMG7, UFSP2, TSSK4, HNRNPDL, TRMT112, LAMTOR3, CDK11B, ESCO2, PTGES3, METTL26, PMM2, GPA33, ATF7, EIF1AD, AMD1P2, SFXN4, FAM3C, OXNAD1,
PLEKHJ1, PGLS, BHLHE41, PCDHGB6, C3orf18, RPL41, RPL4, C12orf60, ZDHHC16, KBTBD4, QPCTL, NAA50, CYC1, H2BC3, ARHGEF39, NUP88, SKA3, GTPBP4, MITD1, RBM10, AASDHPPT, SERTAD2, RPL23A, SKA2, CETN3,
WDR4, TYW1, KIF18B, ACTR6, WDCP, ZNHIT3, ABCA4, TIMM8B, SEC22C, LRWD1, USP5, DDX54, ACTRT3, UTP15, PSMG3, PARP11, XRCC4, PRPF40A, HSPBP1, POLR1H, MOS, EBI3, TARS1, PPP4C, DDX18,
TMEM179B, CLDN6, CD46, IP6K1, LRRN4CL, AEN, TSEN34, TCEA1, VIPAS39, PIAS3, POP7, RPL36A, MRPL36, AURKB, SUMO1, MANF, H2AC1, PPP4R3A, RNF168, POLH, TM9SF4, NDUFS3, VARS2, PUF60, SLC39A6,
DAPL1, ZCCHC3, SRD5A1, MSANTD4, RTCA, MYBBP1A, FHIP2A, NRM, FTSJ3, RAB3A, PER1, P3H1, DCTN4, SNRPB, PNN, KDM3A, DSE, OSGEP, GNB5, GLYR1, SNAPC5, NOP2, EZH2, DENND2C, RCC1L,
SUGP1, RBM17, FARSA, IMP3, SERF1A, MYH11, PLCB3, TUBB2B, TMEM143, CRIPT, NUTF2, TTC39B, ZFPL1, PTDSS1, POLR3B, SAFB2, NAPG, ANKZF1, DDX59, PIGV, FASTK, KPNA6, EHMT1, YWHAG, PARG,
SLC49A4, TBC1D17, C2CD3, SRP54, OLIG1, SLC25A40, METTL23, UTP25, ORC2, SELENOS, GJC1, VIM, RPL10, HNRNPH2, CLCN2, DKC1, BCAM, ATP5F1B, TP53INP2, H3C2, MCEE, SLBP, YARS1, IDH1, HSD17B12,
RCC1, DDX19B, DHX16, LEFTY1, ATAT1, APBB3, INTS12, SENP3, RPL7A, TSR2, PIGF, PSMA5, AMD1, HNRNPA2B1, CSNK2A1, CCDC157, PEF1, TTC4, TSEN2, CIRSR, SRSF2, RABGGTB, MKKS, ATP5MC2, REEP6,
NOP58, OTUB1, USPL1, HYOU1, IFT80, NBN, PRKDC, ZNF322, RPL30, E4F1, PRR11, LIPH, SPHK2, OR4A15, GMPS, REXO4, PRPF38B, ACTL6A, RPF2, MGARP, DPP7, HNRNPK, CDNF, MINPP1, RPS14,
DPYS, XKR8, PRDX1, DPH6, ALKBH4, CCDC85A, EED, PHF5A, KNSTRN, KLHL28, MAN2C1, SMARCAD1, CPSF2, PCLAF, WDR74, TRIM27, TMED1, MTUS1, SMAD6, CACYBP, GPX7, DDX28, UBFD1, LAMTOR1, DDX5,
GLT8D1, SLC52A1, AGPS, SFRP4, FKBP3, TVP23B, LSM10, MAPK1, YY1, MRPL52, MRPL17, RPS6, NCAPH, DRC9, EBNA1BP2, WRAP53, CAPN10, WBP11, PAN2, BOLA2, VMAC, NDRG4, MNAT1, RAB34, ADIPOR2,
NUP37, DERL2, ETFB, FIGNL1, SPINK8, RPS12, CSNK1G2, BTK, CARMIL2, COPE, ZBED3, RELCH, NEK8, TOMM7, RPS4X, COX8A, LSM2, ZSWIM9, LRRC40, RPL27, KLHDC4, HNRNPM, BRD9, SPSB4, RNASE2,
LNPEP, GHITM, TMEM42, CDIP1, LMAN2, LBR, PPIL3, ARHGDIG, TRIM65, OSMR, TRMT11, NCSTN, WAC, CBX3, MRPL30, PPIL2, MIF4GD, CCDC25, MAP3K12, RPL7, FOXA1, PMF1, ENO1, MYNN, RDH10,
PLAC8, SHOX2, TELO2, RPAIN, PIGO, NT5C3A, CIP2A, EXOSC1, CACNB1, ZNF148, MRPL57, PPAN, SOS1, TRAPPC6B, GPR12, DPH1, TIMM23, ADSL, CASTOR1, RNF216, ATP5IF1, EMG1, SNRPA1, ACSBG2, GABPB2,
MAF1, THRAP3, RPP38, WEE1, CAPNS1, NCAM1, IL17A, TRAPPC4, UHRF1, RBBP5, PRELID3B, NOP10, MFSD11, WDR36, AGAP1, POGLUT2, BIRC2, RSRC1, DNAH14, CEP95, ANKRD34C, ELOB, PDIA4, MTARC2, LRRC46,
CAPRIN1, PCDHGA10, CPSF1, RPLP2, DENND1B, TANC1, FANCL, MPHOSPH10, H3C3, NQO1, DUSP18, EIF4B, RABIF, RANGRF, AHI1, COX7C, GPAA1, AQP5, TBPL1, PPIL4, UBAC2, ST7L, CBX5, SND1, TRAF4,
GARS1, CKAP2L, SLC25A32, PPP1R14B, UBA3, PRCP, GTF2A1, SEH1L, EXOC8, TMEM169, HOOK2, OGT, ZFP41, TTC16, NOLC1, MLEC, TOMM20, SLC3A2, SF3A1, RBM39, SRP9, TUBA3C, RPL28, ELP1, MUTYH,
CDK10, MAFK, MATR3, DNAJB4, SUZ12, PHPT1, ATP6V1A, PGM2, DDX39B, ADH5, VPS52, PARP3, POMT1, RABL6, COPS5, BAG6, GOLIM4, ACAP1, NUDT21, MKLN1, RPL3, HIRIP3, VLDLR, BAG4, LRSAM1,
SP1, PCBP1, DTD2, CYB5R1, INPP5K, CTDSP1, LMLN, LHX9, DNAJC9, FAAP24, RND2, COXFA4, UBOX5, CSNK1A1, VAMP3, SNRPE, EXOC2, PECR, MED19, RRP15, EIF3B, TTC41P, TFB1M, PAICS, BLOC1S1,
AKT1S1, MSH4, CDK5RAP3, RRP12, TFAP2C, IWS1, HMG20A, CBLL1, SLC39A4, VDAC2, CIMAP1A, SYNGR4, VSTM4, CDC20, CCNQ, RPL19, HDGF, CARS1, WDR12, RPS18, CDCA5, FKBP11, CTSL, RPS13, DENND2A,
ARMC1, CDCA3, IFI35, RPS27L, JAGN1, PYCR2, RPS3, PSMD2, DARS2, KCTD13, DDX11, STOML2, FN1, APOBEC1, ELOF1, CNBP, AURKA, N4BP3, BIVM, ANKRD37, IFITM3, FUBP1, PARPBP, AKR1B1, GMPR2,
C1orf50, ZC3HAV1L, STRN, XRN2, SELENOT, MAP7, APOC1, MAFG, MTERF3, LAPTM4A, KNOP1, MPDU1, RAD51B, NEDD8, REX1BD, AMMECR1L, PROX2, RPAP1, RRS1, TBX20, USE1, ANGPTL4, H3C1, DPH7, GSTCD,
KIFC1, NACA, ATP5MG, PMS2, SLC16A1, YBX1, TEDC1, ATG2A, NCBP2, H2AC8, RAF1, ZMAT3, ST13, HAUS4, PTGES2, TOB2, SNRPG, PCDHB4, UBE2D3, DBT, PCDHGA8, OCEL1, PPME1, ZC3H10, XRCC2,
POLR1B, CCT3, DAPK3, RNF4, MRPS28, SMAD7, ARL6IP5, SLC12A9, RAP2B, LRIF1, FDFT1, ZBTB2, AKAP19, SRSF3, EOMES, IPO13, ALKBH2, SMC5, DCAF11, ANKRD13C, UFD1, RNASEH2B, XPO5, RPL35A, TBP,
HDHD2, MRPL46, OSER1, RPL5, U2SURP, ATIC, TRMT10A, ANAPC10, AGGF1, MGME1, COPS6, MED25, DUS2, ATP23, RDH5, FKBP1A, RPS15, FOXJ3, CDK4, RANBP1, SIGMAR1, PRDX5, ARL5B, MAU2, PSME3,
GDF9, DCPS, RPS7, TLE6, ZNF143, UEVLD, HLX, PIAS4, ARV1, TMEM167A, MTHFD1L, RRP1B, PCED1A, H2AC7, ARMC8, DDX49, MED9, OTOP2, GATC, TDH, PTBP1, ZNF740, NABP1, SURF2, ATG14,
ING2, PSMD8, ZFP36L2, POC5, JPT2, NDUFAF4, SH3BP4, APOBEC3B, CCT8, ARID5A, STX4, ZFP64, CD2BP2, YIPF2, ANP32B, TERF1, GGA2, CCDC34, MED7, BIRC6, CDKN2D, FANCM, GNL3, OXA1L, CIDEC,
SPCS1, COPS7A, FEM1A, XRN1, GTF2IRD2, TFAP4, VMP1, BUB3, RPS17, OGFOD1, GNAS, BMPR2, FMR1NB, RPS9, ATL3, GMFB, GTF3C6, CDC42EP3, ZNF451, MUC1, DNAJC27, NUDT19, TRIP13, VAX1, SLC7A6OS,
PEAK1, MTX2, PTMA, COX5A, FBXL6, CDC45, NPM1, MRPL12, AIMP2, SPTBN1, PSMB1, PCDHGB7, NDUFA13, DPH3, CIMAP1D, PPP1R7, ACADM, PHB2, CRB3, NMD3, LRP4, ZNF408, TMEM209, CCDC77, EIF3A,
CRAT, JMJD4, TUBB4B, NUP50, TEFM, TIAL1, ABCF3, CFI, ING4, ACER1, HELLS, CENPP, EFCAB11, MRM1, LARS2, IPO7, KMT2B, PGAM1, GOT1, LOC102288414, ANKRD24, RPL9, COP1, SLC25A39, LNPK,
PAK6, PCSK4, ARL3, RNF220, TULP4, STUB1, TIMM9, MBLAC2, ATAD2, TEPSIN, CIT, JUNB, CDC42BPB, DDX17, PSPC1, HNRNPH1, ZFP28, HMGN2, PPM1L, ACIN1, BYSL, HCFC1R1, PANX1, HIGD2A, RRP9,
PIGN, NARF, ADHFE1, RPL29, IQCB1, FKBP1B, SPMAP1, SKIDA1, PARN, FAHD2A, MIMS1, BOP1, AMBRA1, ARRDC5, SNU13, MCM6, SLC66A3, NIPA2, HSF1, AGPAT5, CA9, CSTF1, FUNDC1, ZCCHC7, SLX1B,
SP2, IARS2, RAD50, EDC3, MCM5, CTDSPL2, TRIM2, UBQLN1, PHF10, ZBTB37, USP44, DNAJC19, PPP1R11, SURF1, ATF4, GEMIN4, FBXW10, SINHCAF, MRTO4, ARRDC1, DYNC2I2, PCNT, LIMK2, ADO, ABCE1,
FSAF1, PFKL, EPDR1, NSUN6, CCT7, TUT1, NCBP1, AP5B1, ESPL1, RANBP17, NKTR, RPL21, CHEK1, TMEM129, METTL17, COX5B, SOD1, TCP1, MTBP, S100A13, ABCC10, COA4, ANKRA2, SNRPD2, BSCL2,
DNAJC5, CYP27B1, ZNF585A, RBM45, B3GALT4, PSMC5, SUPV3L1, PTRH1, RPL18A, PTPA, INO80E, MBD3, TRIP12, BCAS3, GLA, CNOT4, PPP1R10, POLR2H, SS18L2, CBX7, RUMY1, DTL, BABAM2, GAR1, ING5,
PPP1CB, FCHSD2, POLG2, DTYMK, PHB1, B9D1, PDZD11, ACTR8, HMGA1, INTS6, RAB5C, SLC25A23, MUS81, RAB25, ARMC9

Set: ChIP_DMAP1_20946988
Study: PMID:20946988
